Organism: Danio rerio
Source: FishEnrichr library GO Cellular Component 2018
Set type: genes annotated to a Gene Ontology cellular component

Genes (16):
- si:ch73-45o6
- vmp1 (vacuole membrane protein 1)
- plekhf1 (pleckstrin homology and FYVE domain containing 1)
- ulk2 (unc-51 like autophagy activating kinase 2)
- atg9b (autophagy related 9B)
- plekhf2 (pleckstrin homology and FYVE domain containing 2)
- atg2b (autophagy related 2B)
- becn1 (beclin 1, autophagy related)
- pik3c3 (phosphatidylinositol 3-kinase, catalytic subunit type 3)
- ulk1b (unc-51 like autophagy activating kinase 1)
- trappc8 (trafficking protein particle complex subunit 8)
- atg13 (ATG13 autophagy related 13 homolog (S. cerevisiae))
- atg101 (autophagy related 101)
- atg7 (ATG7 autophagy related 7 homolog (S. cerevisiae))
- atg9a (ATG9 autophagy related 9 homolog A (S. cerevisiae))
- ilrun (inflammation and lipid regulator with UBA-like and NBR1-like domains)

Gene set: pre-autophagosomal structure (GO:0000407)
